Curated Gene Ontology annotations of one organism
Evidence codes: IDA direct assay

lysozyme activity (molecular function, GO:0003796)
- P85045 (Lysozyme C): enables, IDA PMID:16309969

extracellular region (cellular component, GO:0005576)
- P85045: located in, IDA PMID:16309969

defense response to Gram-negative bacterium (biological process, GO:0050829)
- P85045: involved in, IDA PMID:16309969

defense response to Gram-positive bacterium (biological process, GO:0050830)
- P85045: involved in, IDA PMID:16309969

defense response to fungus (biological process, GO:0050832)
- P85045: NOT involved in, IDA PMID:16309969

Organism: Bufo gargarizans andrewsi
